Set: PMC6230871 F7
Species: Homo sapiens
Database: Enrichr library PFOCR Pathways 2023
Study: PMC6230871
Set type: genes read from a pathway figure of a published paper
Resource: https://pfocr.wikipathways.org/

Genes (10):
- CTF1 (cardiotrophin 1)
- DAO (D-amino acid oxidase)
- GAL (galanin and GMAP prepropeptide)
- GRB2 (growth factor receptor bound protein 2)
- GSK3B (glycogen synthase kinase 3 beta)
- IGF1 (insulin like growth factor 1)
- IGF1R (insulin like growth factor 1 receptor)
- LIF (LIF interleukin 6 family cytokine)
- NACA2 (nascent polypeptide associated complex subunit alpha 2)
- NFATC4 (nuclear factor of activated T cells 4)
